# pcg protein complex

Organism: Homo sapiens
Source: Harmonizome dataset GO Cellular Component Annotations 2015
Set type: cellular component

A chromatin-associated multiprotein complex containing Polycomb Group proteins. In Drosophila, Polycomb group proteins are involved in the long-term maintenance of gene repression, and PcG protein complexes associate with Polycomb group response elements (PREs) in target genes to regulate higher-order chromatin structure. (Gene Ontology, GO_0031519)

Genes (42):
AEBP2, ASXL1, BAP1, BCOR, CBX2, CBX4, CBX6, CBX7, CBX8, CSNK2A1, CSNK2A2, CSNK2B, EED, EZH1, EZH2, HDAC2, JARID2, KDM2B, MACROH2A1, MACROH2A2, MTF2, PCGF1, PCGF2, PCGF3, PCGF5,
PCGF6, PHC1, PHC2, PHC3, PHF1, PHF19, RBBP4, RBBP7, RING1, RNF2, RYBP, SCML2, SIRT1, SKP1, SUZ12, TRIM37, YY1

Link: http://amigo.geneontology.org/amigo/term/GO:0031519
